sbha
Homo sapiens, DSigDB

Evidence: Therapeutic Target Database

Inhibitor (4):
- HDAC2 (histone deacetylase 2)
- HDAC1 (histone deacetylase 1)
- HDAC6 (histone deacetylase 6)
- HDAC4 (histone deacetylase 4)
